Organism: Homo sapiens
Source: Harmonizome dataset TargetScan Predicted Conserved microRNA Targets
Set type: microRNA
Association: target gene-microRNA associations predicted using conserved miRNA seed sequences
Measurement: association by computational motif search

Genes (191):
RBM12, ZC3H6, RAB11FIP1, TNKS2, PCDH17, PLPBP, CAND2, PAPOLA, RBM14, ZDHHC24, PHC1, CPM, PLAGL1, FKBP14, KMT2C, GABRB1, STH, PCBP1, MSI1, PCBP2, PDP2, SMR3B, GOLPH3L, AHCTF1, PPME1,
KCNK15, CD63, TMOD3, SLC6A6, SORL1, STAMBP, LEP, SOWAHB, QTMAN, KCNC3, PLA2R1, PSME3, SMIM3, CTTNBP2NL, UBIAD1, TNPO2, GABPA, USP37, THEM4, NR2C2, ARRB1, RANBP17, GOSR1, MSS51, YPEL2,
HMGA2, RASAL2, YES1, HM13, EOGT, SLCO2B1, ADCY10, HNRNPA1, NWD1, ARHGAP32, MDGA2, PPP1R15B, KPNA4, ZNF395, KDM7A, COPS7B, PHETA2, CMIP, UBA2, ARHGAP33, SPRY3, P3H2, TMEM178B, DIP2A, CACNA1H,
CCDC32, ERGIC3, CDC73, CDK2, CNR1, SMARCD1, GAL3ST3, NXPE3, PPP1R18, TGFBR1, SP5, PRKAA1, DMRT3, RAB14, RXRB, UBE2QL1, COL4A1, TNRC6C, AKIRIN2, WWC3, SLC1A3, STT3A, NRIP3, HNRNPA2B1, GGT7,
GUCA1B, PTPN14, CSNK1G3, CHRDL1, MBD6, MTUS2, SHANK2, RNPS1, HNRNPA3, PTPN12, SCN4B, FAM219A, MAN2A1, ADIPOR2, ZNF280C, NUMBL, SLC25A17, PRR3, ANKRD40, CORIN, NUCKS1, TMEM170B, AP1S1, ALX4, ELP5,
SETBP1, COBL, CLOCK, FOXO1, SBNO1, PGBD5, EPB41L5, BACH2, PEX26, MOB1B, SCRN1, FAM76A, FAM135B, NEUROG2, KLHL24, CREBZF, ANKH, GNB2, PRELID3B, PPP6C, CLASP1, VGLL4, RIC3, NRIP1, TGFA,
EI24, GALNT7, SLC39A14, WWTR1, CIC, KLF13, STAG2, MTMR12, NAPA, ERC2, URB1, NUFIP2, RUNX1T1, TAOK1, ANTXR1, RIMS4, RHOG, GABRB3, UBFD1, HIC2, FKBP4, SLAIN2, GPAT4, ELL2, PAPPA,
SCRT2, ZFHX3, SLC38A12, NEUROD2, GNAI3, WWC2, MED1, MEF2D, TMEM167A, ONECUT2, SHB, SPATS2L, RMND5A, HIPK2, CALU, TET3

Set: hsa-miR-490-3p
Link: http://www.targetscan.org/cgi-bin/targetscan/vert_70/targetscan.cgi?mirg=hsa-miR-490-3p
